Organism: Mus musculus
Source: Enrichr library MGI Mammalian Phenotype 2017
Set type: genes associated with a phenotype

Genes (9):
Cyp26a1, Dact1, Ednrb, Fgf10, Nodal, Nr6a1, Ovol2, Ror2, Sox17

Gene list: MP:0008786 abnormal hindgut morphology
